Organism: Schizosaccharomyces pombe
Source: PomBase single-locus phenotype annotations

Genes whose perturbation gives this phenotype (1):
- bdf2 (bromodomain-containing protein): bdf2delta (deletion, reporter gene assay) PMID:24013502

Phenotype: heterochromatin assembly beyond boundary element IRR
A cellular process phenotype observed in the vegetative growth phase of the life cycle in which heterochromatin is assembled over a larger region near the silent mating-type cassette than normal, such that it extends beyond the IRR boundary element.
Identifier: FYPO:0003047
Synonyms: heterochromatin assembly beyond boundary element IRR during vegetative growth; heterochromatin formation beyond boundary element IRR
Parent terms: is a increased spatial extent of heterochromatin assembly
